Transcription factor: Anp32e (acidic nuclear phosphoprotein 32 family member E)
Species: Mus musculus
Database: TFLink, small- and large-scale evidence

Targets (978):
Gm20390, Brd7, Elk4, Parp11, Ang, Aptx, Yap1, Rpl22, Ppp1r3a, Cuta, Ccdc85b, Atpsckmt, Rnase4, Ergic2, Lrrc46, Peak1, Itfg2, Smim7, Pias1, Naa10, Obi1, Snf8, Rufy1, Slc39a10, Apeh,
Rnf181, Hibch, Agtpbp1, Tnrc6b, Tcf4, Lman1, Egln2, Srsf1, Prkrip1, Tmcc2, Etv5, Ift70b, Gatb, Phb2, Pmepa1, Wars2, Mtx2, Rnf7, Dbp, Dad1, Lsg1, Bscl2, Supt16, Cyp27a1, Pikfyve,
Hnrnph1, Rab3a, Usp2, Zfp384, Hif1an, Clec14a, Traf7, Abhd18, Cdc42ep4, Bicdl1, Atxn1, Tspan31, Aplf, Pkia, Zbtb7b, Calm1, Gm20521, Tmem18, Abcb8, Txnl1, Lrrc28, Nelfa, Kdm5a, Lgmn, Zfp282,
Mtrf1l, Ap1g1, Amigo2, Dph2, Rrp9, Eif1a, Psmg1, Arl6ip1, Cd2ap, Nfat5, Hadha, Selenok, Dnai2, Slc25a32, Rbm27, Clta, Zfp787, Nampt, Trip4, 1810062G17Rik, Uvssa, Sh3glb1, Rps26, Prkra, Dnttip1,
Camta2, Atf7ip, Ehd2, Dcaf13, Ice2, Vrk3, Ubxn1, Lipe, Flna, Tsen34, Cnot3, Atp6v0a1, Hnrnpll, Snrpb, Septin11, Fmnl3, Zfp949, Tmem19, Hmbox1, Carf, Mvb12a, Wipf1, Depdc1b, Map4k5, Supt20,
Wdfy2, Ifrd2, 2310057M21Rik, Kpna2, Zfp62, Lrrc56, Zfp335, Kdm4c, Stk11ip, Trappc6a, Tpp2, Prkag2, Abhd16a, Snrnp35, Pdpk1, Shb, Irgq, Ttc19, Spaca6, Dip2c, Exosc4, Arrdc3, Cmc2, Dpagt1, Frs2,
Coro1c, Mtmr11, Arih1, Copb2, Kdm1b, Tor2a, Hexim2, Taf1, Zfp263, Zdhhc7, Spaar, Aifm1, Sub1, Nr4a1, Tgs1, Egr2, Setd3, Dus3l, Prrg2, Tcp11l2, Rps8, Myl6b, Prpf40a, Exo5, Wdr12,
Limk1, Rapgef6, Nsun3, Tmem87b, Donson, Zxdc, Selenoh, Mrpl47, Sgk1, Rab28, Phf6, Sgo2, Btbd3, Mtmr14, Trim23, Nfatc2ip, Ccdc85c, Zng1, Mboat7, Ten1, Tuba4a, D8Ertd738e, Poc5, Cyld, Ipp,
Pigm, Tomm34, Dnajb5, Ddit3, Vps25, Clptm1, Mycbp2, Rnf122, Cdc37, Polr2c, Stim2, Ift56, Ttc7, Ddah2, Asap1, Dtl, Edrf1, Zfp940, Dock9, Taf11, Pi4kb, Xiap, Atp5mc3, Snapc3, Hjurp,
Nans, Rpl22l1, Ice1, Ccar1, Pask, Sf3b4, Wdr43, Gmfg, Rit1, Mrpl1, Zkscan1, Bsdc1, Cenpl, Tlcd2, Dcun1d4, Zfp46, Get3, Hivep1, Pou2af3, Parl, Cradd, Il6, Bcl2l12, Ing4, Arpc5,
Ccng2, Wbp2, H3c2, Sertad1, Ubap1, Mettl2, Ptprs, Arhgef18, Cars2, Plgrkt, Btbd1, Atp5me, Ptpa, Tmem268, Snupn, Numb, Tmem138, Slc38a2, Bhlhe40, Phf14, N4bp2l2, Hdgfl2, Evi5l, Ddo, Park7,
Zfp235, Unc13a, Arhgap39, Spata2, Zmynd8, Slc39a1, Rplp2, Adprs, Gm11175, Slc7a1, Stxbp3, Samd15, Commd6, Tssk6, Rock1, Slc25a23, Upf2, Arl6ip6, Cactin, Cdc50a, Zkscan5, Rae1, H2az2, Slc35a4, Fiz1,
Eif3b, Lgals1, Tceanc2, Nectin3, G6pc3, Ddx24, Hspb2, Yars2, Zfp12, Zmynd12, Zfp106, Pfkfb2, Hibadh, Ndufs4, Asah1, Agrp, Plekhg2, Hbp1, Cep57, Ppp1r7, Psph, Dpf3, Srcap, Ing3, Rasl11b,
Cnot9, Meis1, Tmem167b, Rfx3, Coxfa4, Lbh, Crebl2, Mkks, Rnf19a, Ppp6r1, Gpr155, Rnpepl1, Csnk1g1, Cyb5a, Zfp473, Irf3, Lrpprc, Tmbim6, Vps13d, Slc25a25, Gm20458, Gna12, Tsc22d1, Arid4b, Dnase2a,
Acaa1a, Dctn1, Nop53, Khk, Eml6, Epas1, Tspyl2, Gm29427, Hexim1, Syncrip, Srprb, Plekha4, Cavin2, Psmd3, Psmc4, Tsr1, Elf2, Rad51ap1, Ubap2l, Lrif1, Mtmr4, Hras, Tpd52l2, Zfand3, Wbp1l,
Mrps7, Tars2, Ophn1, Sp3, Slc12a6, Yipf4, Mef2c, Nme1, Ube2c, Itpripl1, Mrpl10, Aars1, Ackr3, Lars2, Ap5s1, Setd1a, Tspan12, Cchcr1, Otud5, Rhof, Tcerg1, Jkamp, Clec2d, Cep63, B9d1,
Prn, Hspb1, Ift46, Gstz1, Col23a1, Eml4, Pcf11, Iscu, Jade1, Arhgap27, Nfx1, Nop58, Acox1, Nfkbib, Rint1, Vgll4, Il1rap, Rps12, Cask, Hadhb, Zcchc14, Mrpl24, Slx4ip, Zfp395, Hnrnph3,
Dhcr7, Klhl21, Fry, Mcrip1, Pex12, Dgat1, Gtf2a1, Stn1, Calm3, Ddx27, Emg1, Hlx, Tmub2, Arl5a, Cln6, Slc25a11, Rpl36a, Cpd, Nosip, Ppp2r5b, Rpl10, Tmem150a, Tbc1d9b, Pcyt1a, Pdk1,
Slc25a35, Gtpbp1, Wdr37, Rab14, Hsd17b10, Oga, Ciao1, Cbx5, Tmed1, Zranb2, 4930558K02Rik, Cdk2ap2, Timm21, Med1, Fndc11, Amd1, Slc9a8, Leprot, Iqgap3, Dctn4, Atp6v1c1, Wdr83os, Zfyve19, Arhgef1, Stam,
Naa35, Anapc10, Hspa9, Gbp6, Tatdn2, Bola1, Dcph1, Abcd3, Nrde2, Emc9, Gys1, Lztfl1, Ddx19a, Gpr137, Ociad1, Nt5c3, Fbxo46, Mindy1, Timm8b, Nck1, L3hypdh, Dusp3, Tpmt, Ttc33, Ppargc1a,
Zfp41, Ruvbl2, Abcb10, Schip1, Hdac1, Gm43302, Nuf2, Sirt2, Eeig1, Rbks, Dexi, Pym1, Ercc2, Abca4, Capzb, Atxn7l3b, Sys1, Errfi1, Acyp1, Lrrc8d, Crem, Xbp1, Sufu, Phb1, Irf8,
Tsc1, Gimap4, Hrob, Rrm1, Nudt13, Tmem39b, Ppcs, H2bc9, Ppp1r15a, Ndufb5, Etfb, Utp3, Khsrp, Bcl2l2, Zfr, Large1, Mon1a, Zfp322a, Tmem183a, Nt5e, Sacm1l, Cenpa, Mastl, Tmem123, Gtpbp2,
Fam76b, Lsm14b, Tmem128, Dph6, Rnf167, Chchd7, Slc25a27, Med24, Rfwd3, Trim69, Actr1a, Med31, Tmem9, Por, Mrps17, Morf4l1, Cln3, Prr12, Sh3bp4, Sde2, Spg11, Trp53rka, Gmeb1, Med15, Tmed7,
Coa7, Clpp, Inppl1, Ptgfrn, Itpr1, Cox20, Ubl3, Agrn, Ythdf2, Ppip5k2, Tpt1, Edem3, Cdipt, Snhg16, Snrpg, Them4, Hmg20a, Sik1, Abhd4, Srd5a3, Clasp1, Sra1, Gns, Med6, Zc3h8,
Zswim4, Nr1h2, Farsb, Traf3, Usp19, Flywch1, Slc15a4, Brd10, Eps15l1, Lta4h, Rps14, Ostc, Esco2, Tstd2, 4921504E06Rik, Fermt2, Ttn, Midn, Hes1, Rps29, Rhoq, Dcun1d3, Jade2, Akirin2, Seh1l,
Ddx3x, Ppp1cc, Cdca7, Ndufc1, Zfp708, Pacsin2, Xpa, Cul4b, Myc, Acp1, Srsf10, Gcat, Timmdc1, Acp6, H2ac18, Atox1, Cstdc2, Capns1, Tnrc6a, Ggps1, Srrm1, H2ac21, Gm20517, Fam117b, Pigu,
Rpl35a, Wrap53, Tmem126b, Usp21, Kif9, Nme7, Kctd12, Arhgap19, Slc25a5, Popdc2, Gcc1, Dusp1, Shc1, Lifr, Stx4a, Vars2, Epn1, Ripk2, Rc3h2, Fbl, Srpk2, Atf1, Mark2, Incenp, Tmem69,
Dyrk1a, Igfbp5, Dars2, Eapp, Med16, Ado, Chmp7, Pbld2, Tsc22d3, Usp32, Gtpbp3, Orc5, Abcd4, Sp2, Pogz, Rhog, St3gal4, Ttc8, Ssmem1, Hcfc1, Hspb6, Kptn, Pcbp1, Cenpn, Adsl,
Iqcg, Trp53bp2, Uqcc3, Smim30, Pip5k1c, Rpl32, Tcof1, Trib1, Anapc13, Dpm2, Trip12, Cep126, Atp5mc1, Xrcc5, Llgl1, Tmem106c, Prnp, Kdm6a, Rbbp5, Pja1, Ppih, Nphp1, Fh1, Baz1b, Nolc1,
Tmem38a, Crim1, Tsg101, Mfsd8, Ech1, Cnot12, Atp6v1f, Tnpo2, Med11, Rpl29, Cenpi, Yy1, Ufl1, Garnl3, Ap2s1, Tmem127, Cipc, Recql5, Krit1, Tmco6, Gsk3a, Wdr83, Mtbp, Crebrf, Polr2m,
Tmpo, Serinc5, Sh3yl1, Stoml2, Lamtor3, Irak1, Rsbn1l, Rack1, Blzf1, Tmem59, Bloc1s1, Pkd2, Slc35f5, Exosc10, Prr14, Marcks, Lsm14a, Ccnk, Rab35, Klhl18, Commd5, Igfbp4, Rpa1, Arhgap21, S100pbp,
Dcaf1, Tfe3, Cdkal1, Cyc1, Catspere2, Sdhaf4, Anapc15, Dcaf11, Abhd5, Mtx1, Erbin, Yod1, Hmg20b, Mindy2, Tex2, Otub1, Cdiptos, Get4, Fancc, Wwc2, Arhgap4, S1pr2, Dazap1, Trpm8, Nap1l4,
Fam222a, Pithd1, Srsf5, Rbpms2, Opn3, Gnas, Sfr1, Zfp60, Ndufb11, Tap2, Ssrp1, Fryl, Tcf19, Map4, Fastkd1, Patl1, Polr1f, Chfr, Fgd4, Sart3, Ndufb2, Rcan2, Ppme1, Zfp94, Azin1,
Wdhd1, Haus1, Pdcd4, Tubgcp5, Smarcc2, Thtpa, Apbb3, H4c1, Bmf, Pex5, Dicer1, Alkbh5, Prim1, Cct5, Casp8ap2, Ncbp1, Yme1l1, Smg7, Lasp1, Gapdh, Nr6a1, Rbms1, Dsel, Adgre5, Usf1,
Pakap, Bloc1s3, Tyw2, Agl, Slc35b1, Ccdc97, Calm2, Trappc13, Kat2a, Fbxo36, Faap20, Opa3, Grk4, Rrp15, Slc25a15, Capn7, Zbtb17, Smarcc1, Zfp91, Exoc7, Mul1, Hey2, Las1l, Coil, Ferry3,
Arhgap29, Fis1, Mrps9, Slc16a13, Ftl1, Socs2, Yars1, Phf19, Evl, Atxn2l, Tesk2, Nfatc3, Akirin1, Tmem68, Bcl2l11, Rmnd1, Rdh5, Cks1b, Mto1, Traf6, Csrp1, Prkci, Tmed8, Asxl1, Zfp524,
Usp37, Zfp462, Msh3, Zscan26, Bnip2, Sgsm2, Srrm2, Mynn, Zcchc7, Cyp39a1, Rpsa, Pbld1, Prdm4, Ints9, Ankib1, Dnaja1, Rasd1, Dhodh, Bcor, Kif16b, H2bc3, Fnbp4, Fpgs, Adipor2, Ufm1,
Galr3, Rbm10, Tjp2, Zfp653, Phkg2, Mrpl13, Lyrm1, Mrps21, Nr4a3, Osbp, Top1, Guk1, Pdk4, Rhoc, Cd274, Pelo, Snai2, Idh1, Sap30bp, Top2a, Ube2v1, Nfkb2, Nfatc2, Cmah, Eef1a1,
Brd3, Odad1, Bad, Fxr2, Sap30, Bcas3, Deptor, Ap2b1, Med20, Ints6, Prorp, Ufc1, Ssbp3, Tmem209, Pafah2, Rnh1, Nfe2l1, Rab43, Camk2d, Fbxo30, Usp3, A930002H24Rik, Tgds, Dhrs7, Steap1,
Slc19a2, Lnpep, Arpc3
